microRNA set: long-chain fatty acid import across plasma membrane (GO:0015911)
Species: Mus musculus
Database: miEAA, GO Annotations indirect mature

microRNAs (9):
mmu-miR-3089-5p mmu-miR-665-3p mmu-miR-15a-5p mmu-miR-201-5p mmu-miR-3082-5p mmu-miR-29a-3p mmu-miR-1195 mmu-miR-706 mmu-miR-804
